# Ecs, Heart

Organism: Macaca fascicularis
Source: singleCellBase
Tissue: Heart

Markers, PMID 32371953 (5):
IL13RA2, WIF1, CD31, PECAM1, CLDN5

Markers, PMID 32371953 (4):
CD31, CLDN5, PECAM1, PTGS1

Markers, PMID 32371953 (4):
- ACKR1 (atypical chemokine receptor 1 (Duffy blood group))
- CLDN5 (claudin 5)
- PECAM1 (platelet and endothelial cell adhesion molecule 1)
- CD31

Markers, PMID 32371953 (5):
CD31, CLDN5, FLT4, PECAM1, RELN

Subtypes: AA_EC; CA_EC1; CA_EC2; LY-EC
Papers: A single-cell transcriptomic landscape of primate arterial aging
